# ZSTK474

Organism: Homo sapiens
Source: DGIdb

Targets (8):
- PIK3R1 (phosphoinositide-3-kinase regulatory subunit 1): ClearityFoundationBiomarkers
- PIK3CA (phosphatidylinositol-4,5-bisphosphate 3-kinase catalytic subunit alpha): inhibitor; ClearityFoundationBiomarkers, ClearityFoundationClinicalTrial, GuideToPharmacology, JAX-CKB
- PIK3CB (phosphatidylinositol-4,5-bisphosphate 3-kinase catalytic subunit beta): inhibitor; ClearityFoundationClinicalTrial, GuideToPharmacology
- PIK3CD (phosphatidylinositol-4,5-bisphosphate 3-kinase catalytic subunit delta): inhibitor; ClearityFoundationClinicalTrial, GuideToPharmacology
- PIK3CG (phosphatidylinositol-4,5-bisphosphate 3-kinase catalytic subunit gamma): inhibitor; ClearityFoundationClinicalTrial, GuideToPharmacology, TTD
- PTEN (phosphatase and tensin homolog): ClearityFoundationBiomarkers
- BRAF (B-Raf proto-oncogene, serine/threonine kinase): JAX-CKB
- JAK2 (Janus kinase 2): JAX-CKB
